GO term: hemopoiesis
Species: Homo sapiens
Database: Gene Ontology annotations
Description: The process whose specific outcome is the progression of the myeloid and lymphoid derived organ/tissue systems of the blood and other parts of the body over time, from formation to the mature structure. The site of hemopoiesis is variable during development, but occurs primarily in bone marrow or kidney in many adult vertebrates.
Identifier: GO:0030097
Synonyms: blood cell biosynthesis; blood cell formation; haemopoiesis; hematopoiesis
Parent terms: is a cell development
Child terms with annotated genes: hematopoietic progenitor cell differentiation (32); leukocyte differentiation (324); myeloid cell differentiation (224); embryonic hemopoiesis (17); post-embryonic hemopoiesis (3); fibroblast growth factor receptor signaling pathway involved in hemopoiesis (1); definitive hemopoiesis (8); myeloid cell development (45); hematopoietic stem cell proliferation (12)
Aspect: biological process
Further genes annotated only to more specific terms: 438
Evidence codes: IBA biological aspect of ancestor; IDA direct assay; IEA electronic annotation; IEP expression pattern; IGI genetic interaction; IMP mutant phenotype; ISS sequence or structural similarity; NAS non-traceable author statement; TAS traceable author statement

Genes annotated directly (27):
- AHSP (alpha hemoglobin stabilizing protein): involved in, NAS PMID:12066189
- ASH2L (ASH2 like, histone lysine methyltransferase complex subunit): involved in, NAS PMID:11466562
- BMI1 (BMI1 proto-oncogene, polycomb ring finger): involved in, IEP PMID:15334543
- CD164 (CD164 molecule): involved in, NAS PMID:11027692
- CD34 (CD34 molecule): involved in, IMP PMID:15969628
- CDK13 (cyclin dependent kinase 13): involved in, IMP PMID:1731328
- CSF1R (colony stimulating factor 1 receptor): involved in, IMP PMID:7683918
- DLL1 (delta like canonical Notch ligand 1): involved in, NAS PMID:11581320
- FLT3 (fms related receptor tyrosine kinase 3): acts upstream of or within, IDA PMID:7507245 | involved in, IEA
- IL10 (interleukin 10): involved in, TAS PMID:11244051
- JAG1 (jagged canonical Notch ligand 1): involved in, NAS PMID:10329626
- KIT (KIT proto-oncogene, receptor tyrosine kinase): involved in, TAS PMID:16129412; IEA
- KLF3 (KLF transcription factor 3): involved in, TAS PMID:10582345
- L3MBTL1 (L3MBTL histone methyl-lysine binding protein 1): involved in, IEP PMID:15334543
- LCK (LCK proto-oncogene, Src family tyrosine kinase): involved in, NAS PMID:12884910
- MKNK2 (MAPK interacting serine/threonine kinase 2): involved in, IDA PMID:21149447
- NKX2-5 (NK2 homeobox 5): involved in, ISS PMID:8900537
- NOTCH2 (notch receptor 2): involved in, TAS PMID:1303260; IEA
- NOTCH4 (notch receptor 4): involved in, TAS PMID:11532344
- OGT (O-linked N-acetylglucosamine (GlcNAc) transferase): involved in, IEA; ISS PMID:33406421
- PBXIP1 (PBX homeobox interacting protein 1): involved in, IEP PMID:10825160
- PINK1 (PTEN induced kinase 1): acts upstream of or within, IGI with UniProtKB:Q8CGY8 (occurs in hematopoietic stem cell) PMID:33406421
- POFUT3 (protein O-fucosyltransferase 3): involved in, NAS PMID:11698403
- RUNX1 (RUNX family transcription factor 1): involved in, TAS PMID:12217689; IDA PMID:21873977; IBA
- TGFB2 (transforming growth factor beta 2): involved in, ISS; IEA
- ZBTB16 (zinc finger and BTB domain containing 16): involved in, IDA PMID:8541544; TAS PMID:9294197; IEA
- ZNF160 (zinc finger protein 160): involved in, NAS PMID:11410164

Genes annotated directly: involved in, IBA (10):
- RUNX3 (RUNX family transcription factor 3)
- MEIS3 (Meis homeobox 3)
- MEIS3P2 (Meis homeobox 3 pseudogene 2)
- PGM3 (phosphoglucomutase 3)
- IL7R (interleukin 7 receptor)
- MEIS1 (Meis homeobox 1)
- RTKN2 (rhotekin 2)
- RUNX2 (RUNX family transcription factor 2)
- SH2B3 (SH2B adaptor protein 3)
- MEIS3P1 (Meis homeobox 3 pseudogene 1)

Genes annotated directly: involved in, IEA (7):
SFRP1, TEK, CIAPIN1, FOXN1, CDK6, PTPRJ, KAT8

Genes annotated directly: involved in, ISS (6):
ZFP36L2 FLCN KIRREL3 MELK TAL1 GLRX5

Shown not to apply (1):
- PDGFB (platelet derived growth factor subunit B): involved in, IMP PMID:11264163
